# mitotic spindle collapse

Organism: Schizosaccharomyces pombe
Source: PomBase single-locus phenotype annotations

A cell phenotype in which a short mitotic spindle assembles, and may begin elongation, but does not elongate normally or completely, and eventually collapses. Upon collapse the spindle may break or shrink.

Genes whose perturbation gives this phenotype (3):
- clp1 (Cdc14 family protein phosphatase Clp1): clp1-C286S (amino_acid_mutation, Not assayed or wild type, microscopy) PMID:28178520
- ase1 (antiparallel microtubule cross-linking factor Ase1): ase1delta (deletion, microscopy) PMID:32502403
- asp1 (inositol hexakisphosphate kinase/inositol pyrophosphate synthase): asp1-D333A (amino_acid_mutation, Not assayed or wild type, microscopy) PMID:27697865

Further genes annotated to more specific terms (12):
kms2, mis19, mis6, mzt1, dam1, dis3, cut7, mde4, ndc80, klp9, skp1, dis1

Identifier: FYPO:0006475
Synonyms: mitotic spindle breakage; mitotic spindle collapse during vegetative growth; spindle collapse during mitosis
Parent terms: is a unstable mitotic spindle
Child terms with annotated genes: mitotic spindle collapse without elongation during prophase (9); mitotic spindle collapse during anaphase B elongation (2); mitotic spindle collapse without elongation during anaphase B (2); mitotic spindle collapse without elongation during metaphase (2)
